ZNF846 (zinc finger protein 846)
Homo sapiens, ChEA3, ARCHS4 co-expression library

Content: the 300 genes whose expression follows the factor's most closely across public RNA-seq samples

Co-expressed genes (300):
HDGF, U2AF2, OR7D2, TCF23, NACC1, HNRNPL, ZNF713, ADGRD2, GANAB, RAD23B, TRIM73, LRRC59, EIF4G1, PRPF19, SZRD1, BAG6, IZUMO2, UPF1, TRAF7, FAM221A, TRIM28, CATIP, APH1A, NELFB, NPFFR1,
PRR19, PRRC2A, TSLIG3C, ZBTB8B, RAB35, MRPS17P1, EEF2, ASPA, LMNB2, ZNF793, GNB1, NFE2L1, TMEM105, PKD1L2, HNRNPUL1, ATXN7L3, ARF3, USP5, NOP9, GTF2IRD2, HCAR1, TAOK2, MOGS, SMG5, TMEM266,
PDCD6IPP2, PKM, FAM168B, TLCD2, KIR3DX1, CENPB, CLUH, SEC61A1, BLTP2, PRKCSH, PPP5D1P, ATP1A4, ISY1-RAB43, AP4S1, PCBD2, AKT1, YBX1, FOXL2NB, CARM1, ZNF506, LRRC36, IGHD1-1, IGHD1-14, IGHD1-20, IGHD1-26,
IGHD1-7, IGHD1OR15-1A, IGHD1OR15-1B, IGHD2-21, IGHD4-11, IGHD4-17, IGHD4-23, IGHD4-4, IGHD4OR15-4A, IGHD4OR15-4B, IGHD5-12, IGHD5-18, IGHD5-24, IGHD5-5, IGHD5OR15-5A, IGHD5OR15-5B, IGHD6-13, IGHD6-19, IGHD6-25, IGHD6-6, IGHD7-27, IGHVIII-22-2, TRBD1, TRDD1, TRDD2,
TRDD3, NMTRS-TGA3-1, TRIM60P10Y, ELOCP4, SSRP1, TSPY21P, IGHD3OR15-3A, IGHD3OR15-3B, KRTAP5-14P, MORN3, KPNB1, ELOCP13, ZNF891, PTGES3L, GCN1, YWHAEP2, MOGAT3, MTFMT, INTS1, ZNF665, CA5A, TSPY16P, MTND3P3, RAB1B, C5AR2,
OLA1P3, LHFPL5, IGHD2OR15-2A, IGHD2OR15-2B, PSMD3, MPV17L, HIRA, MAZ, VARS1, KIF6, F2RL3, CATSPERG, ZNF674, SLC13A4, YKT6, ELOCP9, SPATA6L, PCDHGA8, CDY8P, SND1, TMEM52B, ZNF556, P4HB, MGAT4B, HNRNPAB,
INCENP, DVL1, EIF3B, MCF2L2, ZNF490, ZNF774, BNIP3P37, FAM227A, PES1, MTA2, EIF5A, NUGGC, HDLBP, PBX2, ACTN4, LMNB1, UBTF, SCRIB, MTND3P20, NMNAT1, ZNF843, PDE4C, SREBF2, INPPL1, PTPA,
ZNF431, DAZAP1, ERF, KDM5C, FAM153CP, CAPNS1, RHBG, CABP4, CPSF7, SLC36A2, MLEC, SLC52A1, EIF4H, SH3BP5L, ZNF598, FBXL19, CHMP4B, EFCAB12, CYP27C1, GTF3C1, PSPN, ZNF320, TKT, FKBP4, ZNF321P,
ACTG1P9, ZNF626, GLYR1, SCAF1, CFAP221, ZNF716, ANKRD52, LASP1, UQCRHL, KCTD19, LARP1, P2RX5-TAX1BP3, BCAS4, ZNF382, ZNF385C, DRC8, HYKK, STMND1, SLC26A8, LRRD1, CCDC200, HNRNPUL2, CTDNEP1, FER1L5, IGKV2D-36,
SBF1, GATAD2A, ZNF785, ZNF383, RDH13, STRN4, SART1, TSPAN10, IPO7, SLC30A2, CCDC30, WDR1, ZNF969P, SF3A1, ATP1A1, TPTE2P2, CEACAM22P, LRRC74B, MFN2, PPP1R9B, MTND4P30, PABIR3, LSM14B, ZNF442, HYOU1,
PLA2G4C, IDO2, PPP6R1, EIF3C, SMARCD2, WHAMMP3, AK9, MTA1, SEPTIN9, ARHGDIA, CDC42BPB, OLA1P2, ZBTB8A, MYH9, RGPD5, FBXW10, CCNB3P1, WDR5, AP2B1, N4BP2L2, SDF4, ZDHHC5, SLC4A2, TERB1, KCNJ5,
ATAD3A, CERS2, AMD1P4, IPO4, GALR1, DYNLL2, RPL7A, PCDHGA6, DNAJC5, CALR, BCL2L14, MDM4, ZBTB3, ELOCP10, ELOCP34, PLCB3, CA5B, STPG1, BSG, RAB5C, DDB1, RSPH10B2, RPS6P20, TMEM213, SENP3
